# increased uterus weight

Organism: Mus musculus
Source: Mouse Genome Informatics, Mammalian Phenotype annotations of single-gene genotypes

increase in the weight of the female organ of gestation

Genes whose perturbation gives this phenotype (12):
- Chst10 (carbohydrate sulfotransferase 10): Chst10<tm1Mifu>/Chst10<tm1Mifu> PMID:23269668
- Chst8 (carbohydrate sulfotransferase 8): Chst8<tm1.1Jub>/Chst8<tm1.1Jub> PMID:18431515
- Epha1 (Eph receptor A1): Epha1<tm1Sld>/Epha1<tm1Sld> PMID:18802966
- Errfi1 (ERBB receptor feedback inhibitor 1): Errfi1<tm1.1Jwj>/Errfi1<tm1.1Jwj> PMID:17987665
- Esr1 (estrogen receptor 1 (alpha)): Esr1<tm1.1Lja>/Esr1<+> PMID:12351685; Esr1<tm1.1Lja>/Esr1<+> PMID:16234973
- Fshr (follicle stimulating hormone receptor): Fshr<tm1Saco>/Fshr<+> PMID:12193578
- Ghr (growth hormone receptor): Ghr<tm1Jjk>/Ghr<tm1Jjk> PMID:10342852
- Inha (inhibin alpha): Inha<em1Crah>/Inha<em1Crah> PMID:35255139
- Mir505 (microRNA 505): Mir505<em1Xhj>/Mir505<em1Xhj> PMID:30557853
- Nr5a2 (nuclear receptor subfamily 5, group A, member 2): Nr5a2<tm1Bel>/Nr5a2<+> PMID:17409375
- Phb2 (prohibitin 2): Phb2<tm1Katz>/Phb2<+> PMID:15713652
- Timp1 (tissue inhibitor of metalloproteinase 1): Timp1<tm1Pds>/Timp1<tm1Pds> PMID:10952938

Identifier: MP:0004904
Synonyms: increased metra weight; increased metral weight; increased uterine weight
Parent terms: is a abnormal uterus weight; is a enlarged uterus
